RNA polymerase III preinitiation complex assembly
Bos taurus, Gene Ontology annotations

The formation of a large multiprotein-DNA complex that self-assembles on a tRNA gene through the sequential recruitment of the general initiation factors that compose the preinitiation complex (PIC), (which includes BDP1, BRF1, TBP, TFIIIC in human). The PIC engages RNA polymerase III on its DNA template strand and sparks polymerization of the first few RNA nucleotides.

Identifier: GO:0070898
Synonyms: RNA polymerase III transcription PIC biosynthesis; RNA polymerase III transcription PIC formation; RNA polymerase III transcriptional preinitiation complex assembly; RNA polymerase III transcriptional preinitiation complex formation
Parent terms: is a transcription preinitiation complex assembly; part of transcription initiation at RNA polymerase III promoter
Aspect: biological process
Evidence codes: IBA biological aspect of ancestor

Genes annotated directly (1):
- BDP1 (B double prime 1, subunit of RNA polymerase III transcription initiation factor IIIB): involved in, IBA
